Organism: Danio rerio
Source: Gene Ontology annotations
Aspect: biological process
Evidence codes: IGI genetic interaction; IMP mutant phenotype

Genes annotated directly (5):
- tdgf1 (teratocarcinoma-derived growth factor 1): acts upstream of or within, IGI with fgf8a PMID:14651930
- fgf8a (fibroblast growth factor 8a): acts upstream of or within, IGI with tdgf1 PMID:14651930; IGI with ZFIN:ZDB-MRPHLNO-201021-2 PMID:32345657; IGI with ZFIN:ZDB-MRPHLNO-201022-1 PMID:32345657
- gadd45aa (growth arrest and DNA damage inducible alpha a): acts upstream of or within, IGI with ZFIN:ZDB-MRPHLNO-111005-2, ZFIN:ZDB-MRPHLNO-111005-5 PMID:21784840
- kmt2a (lysine methyltransferase 2A): acts upstream of or within, IGI with ZFIN:ZDB-MRPHLNO-111005-2, ZFIN:ZDB-MRPHLNO-111005-5 PMID:21784840
- vsx1 (visual system homeobox 1 homolog, chx10-like): acts upstream of or within, IMP PMID:24296303

Further genes annotated to more specific terms (2):
msgn1, tbx16l

GO term: paraxial mesoderm development
The process whose specific outcome is the progression of the paraxial mesoderm over time, from its formation to the mature structure. The paraxial mesoderm is the mesoderm located bilaterally adjacent to the notochord and neural tube.
Identifier: GO:0048339
Parent terms: is a mesoderm development; is a mesenchyme development
Child terms with annotated genes: paraxial mesoderm morphogenesis (3)
